Organism: Rattus norvegicus
Source: miEAA, GO Annotations indirect mature

microRNAs (2):
- rno-miR-199a-5p
- rno-miR-133a-5p

microRNA set: negative regulation of bicellular tight junction assembly (GO:1903347)
